Organism: Candida parapsilosis CDC317
Source: Gene Ontology annotations
Aspect: cellular component
Evidence codes: IEA electronic annotation

Genes annotated directly (1):
- SSK2 (mitogen-activated protein kinase kinase kinase): part of, IEA

GO term: Mcs4 RR-MAPKKK complex
A protein complex that consists of a phospho relay component and a MAPK cascade component. The complex is involved in signaling oxidative stress and osmostress.
Identifier: GO:1990315
Parent terms: is a protein-containing complex
